Pilocarpine hydrochloride
Homo sapiens, DSigDB

Evidence: text mining of abstracts

Genes named with it (34):
- AATF (apoptosis antagonizing transcription factor): PMID 22874420, 22095037, 20555429, 20555429, 23142559
- ABCC10 (ATP binding cassette subfamily C member 10): PMID 21594774, 20059381, 24249707, 21727111, 20052366
- ACHE (acetylcholinesterase (Yt blood group)): PMID 19941057, 22246100, 19932735, 22373695, 20730314, 19669875
- ACKR5 (atypical chemokine receptor 5): PMID 22353418, 22353418, 20939924, 23339567, 23339567
- AQP5 (aquaporin 5): PMID 19899114, 19899114, 23209334, 23209334, 24610966, 24610966
- ATP8A2 (ATPase phospholipid transporting 8A2): PMID 20643770, 22945235, 23075092, 23785408, 20443057, 24414170
- BDNF-AS (BDNF antisense RNA): PMID 21198640, 20445044, 23436435, 23874269, 23874269, 20618400
- CA3 (carbonic anhydrase 3): PMID 21744320, 22993442, 24686305, 19728087, 19294647, 21880468
- CALB1 (calbindin 1): PMID 22917922, 22326386, 20630779, 20708978, 24480781
- CASP3 (caspase 3): PMID 24630048, 21062633, 23628672, 22070383, 24279639, 19927300
- CD55 (CD55 molecule (Cromer blood group)): PMID 22917922, 22326386, 20630779, 20708978, 24480781
- CNR1 (cannabinoid receptor 1): PMID 20618415, 24752144, 25031702, 22076136, 20592220
- CYGB (cytoglobin): PMID 23763517, 22002493, 22696418, 22051186, 21418183
- CYP2C8 (cytochrome P450 family 2 subfamily C member 8): PMID 21521796, 22696418, 22696418, 22051186, 22051186, 21418183
- CYREN (cell cycle regulator of NHEJ): PMID 20303996, 23052465, 24630048, 20599541, 22266177, 20847085
- DECR1 (2,4-dienoyl-CoA reductase 1): PMID 20732386, 22002493, 21397025, 23313582, 21418183
- EP400 (E1A binding protein p400): PMID 20584200, 20730314, 20034476, 19941068, 20584203, 20602035
- GFAP (glial fibrillary acidic protein): PMID 22395088, 23123923, 22396881, 21780187, 23922547, 21147076
- GHSR (growth hormone secretagogue receptor): PMID 22669710, 21914437, 24015271, 24685142, 24685142
- GPX1 (glutathione peroxidase 1): PMID 20730314, 19798568, 20034476, 19715735, 20888349
- HTR4 (5-hydroxytryptamine receptor 4): PMID 23072977, 24429728, 24429728, 22427156, 19800952
- IL1B (interleukin 1 beta): PMID 20491175, 20618414, 22070383, 19900553, 19900553, 24050931
- IL6 (interleukin 6): PMID 24343530, 23398413, 23398413, 24857811, 22910223, 24594021
- LDHA (lactate dehydrogenase A): PMID 21621986, 20237771, 20237771, 22884064, 24948063
- MPO (myeloperoxidase): PMID 24297846, 20237771, 20237771, 20888349, 22421632, 20939924
- MTOR (mechanistic target of rapamycin kinase): PMID 21883182, 22612812, 23145776, 22613737, 20851763
- POMC (proopiomelanocortin): PMID 22326386, 24138845, 24050931, 24225328, 21464890
- PVALB (parvalbumin): PMID 22917922, 20630779, 20708978, 21147076, 24480781, 20592220
- RHO (rhodopsin): PMID 23882686, 20550488, 22747871, 22319506, 23662958, 22599582
- SH2D3C (SH2 domain containing 3C): PMID 22698811, 19941057, 21640824, 19932735, 19669875
- SLC25A20 (solute carrier family 25 member 20): PMID 21744320, 24100023, 21889592, 24777401, 19728087, 20977896
- SLC7A1 (solute carrier family 7 member 1): PMID 20886251, 21745465, 20034476, 19941068, 23389664, 19715735
- SST (somatostatin): PMID 20631216, 21883182, 24005292, 24685142, 23473742
- USO1 (USO1 vesicle transport factor): PMID 20979657, 22053789, 24656366, 24187092, 23457250
